prechordal plate
Danio rerio, FishEnrichr library Anatomy GeneRIF

Set type: genes linked to the term through PubMed papers that mention both

Genes (22):
- foxa3 (forkhead box A3)
- desi2 (desumoylating isopeptidase 2)
- s1pr2 (sphingosine-1-phosphate receptor 2)
- dkk1b (dickkopf WNT signaling pathway inhibitor 1b)
- bmp4 (bone morphogenetic protein 4)
- tbx16 (T-box transcription factor 16)
- foxe3 (forkhead box E3)
- chrd (chordin)
- snai1a (snail family zinc finger 1a)
- rnf111 (ring finger protein 111)
- mmp15b (matrix metallopeptidase 15b)
- mmp15a (matrix metallopeptidase 15a)
- diaph2 (diaphanous related formin 2)
- foxa2 (forkhead box A2)
- stat3 (signal transducer and activator of transcription 3 (acute-phase response factor))
- wnt8a (wingless-type MMTV integration site family, member 8a)
- prdm5 (PR domain containing 5)
- vsx1 (visual system homeobox 1 homolog, chx10-like)
- efemp2a (EGF-like fibulin extracellular matrix protein 2a)
- klf17 (KLF transcription factor 17)
- snai1b (snail family zinc finger 1b)
- bhlha15 (basic helix-loop-helix family, member a15)
